Gene list: Negative Regulation of Glycoprotein Biosynthetic Process (GO:0010561)
Species: Homo sapiens
Database: Enrichr library GO Biological Process 2026
Set type: genes annotated to a Gene Ontology biological process
Resource: http://www.geneontology.org/

Genes (13):
- ABCA7 (ATP binding cassette subfamily A member 7)
- ACOT8 (acyl-CoA thioesterase 8)
- ADAM10 (ADAM metallopeptidase domain 10)
- AGO2 (argonaute RISC catalytic component 2)
- BACE2 (beta-secretase 2)
- FAM20B (FAM20B glycosaminoglycan xylosylkinase)
- GDPD5 (glycerophosphodiester phosphodiesterase domain containing 5)
- ITM2A (integral membrane protein 2A)
- ITM2B (integral membrane protein 2B)
- ITM2C (integral membrane protein 2C)
- JAK3 (Janus kinase 3)
- MEST (mesoderm specific transcript)
- SLC2A10 (solute carrier family 2 member 10)
